Organism: Mus musculus (genes given as human orthologs)
Source: Harmonizome dataset Allen Brain Atlas Adult Mouse Brain Tissue Gene Expression Profiles
Set type: tissue
Association: gene-tissue associations by differential expression of gene across tissues
Measurement: gene expression by in situ hybridization

High expression (450):
XRCC3 GZF1 TRMT9B ATP7A UBE2W MSR1 ARHGAP28 SPIB MFSD2B RBM18 AIRIM CDH20 H1-6 SETD4 ZSWIM5 LSM11 TUBE1 LIPM SHOC1 CAP1 PIN4 KCND1 POU4F2 LLPH RNF212
PDLIM1 TRPA1 KIAA1217 PRRT3 SLC14A2 TRIM59 CNOT7 HCAR1 HOXC10 GXYLT2 CPLX3 MYBL1 LOXL4 TEKT5 ERBIN ABRA GALE CC2D1B IFT43 COL5A1 REM1 BPIFA2 SLAMF1 AGXT2 STC2
POP4 LOC102723903 FGD5 CERCAM RBBP4 TMEM236 CD34 TLE4 IL38 EI24 TLE1 DSG2 SEPTIN7 BPIFB2 RIC1 PRRG4 RAI14 TRDMT1 CTSW DKK1 SYCE2 NUDT4 PKHD1L1 SATB1 SYT1
TRIM65 DOK5 LYG1 ARL13A B3GALT2 OSMR CDC25C SLC25A46 RELL1 LGALS2 SLC46A2 CFAP36 NEMP2 ANKRD29 CUZD1 GRAMD1B RXFP1 ANTXR1 IFT54 PLXNA3 SLC2A2 RAD21 ELOVL7 MTERF2 COMMD2
NR3C2 NRP1 TCF4 GLI3 RUMY1 MBNL2 WDR62 GNG12 ZNF507 IREB2 FBN2 GPI TNRC6B PLA2G3 C8orf34 TRIB2 PDCD1LG2 ARHGAP25 NCALD THBS4 ITGA5 PPID PTPRE E2F1 CCN1
ALDH1B1 RAG1 FFAR2 PRSS12 DLX4 OR9A2 GPR161 RBBP9 AP4E1 WNT10A ZFP28 MRGPRX1 CCN2 DTWD1 MMACHC HGF CHMP2B FBXL5 C9orf43 ZBTB33 USP36 IGFBP4 PDE3B TMEM200A TDRD1
TUSC1 GALNT9 ZDHHC9 SCAF11 PUS7L PCDHB4 KIF20A NDUFAF8 ZRANB3 PHAF1 SPARCL1 MAPK10 OR4D5 LDB2 C17orf67 INTS7 TRHDE NFYA OR11L1 H2BC4 TRMT44 CLIC5 ATF7 CDH1 DSC3
ATP2A2 C7 EIF4A2 PGM2 MSRB2 MMP16 ZSCAN10 MGAM RGN DMRT2 ICA1 PPP1R35 CIBAR1 NET1 TMEM221 SAMD8 NR3C1 GPR82 MEF2D MAPK1 SLC24A1 CORT CNKSR1 GPR176 DKK3
SIMC1 KHDRBS3 PYGL C1QB PACS1 INHBE IL7R RBM3 NGF TNFSF15 SHISA5 DOC2A KRT36 LOXL2 MAN1C1 ICAM1 RBM48 ATP8B2 HDGF TWF2 HSD17B6 DENND1C DLX3 RAB3D PDE1A
ZPLD1 ITPRID1 CDS1 LIPN C6orf163 CDH18 VKORC1L1 ALDH3A1 OR10A2 SLAMF6 MAGEH1 MDGA2 MYLIP METTL6 WNT5B HOXD13 CYP2F1 ATP12A PKIB CXCL2 SLC60A1 SLC8A1 UBE2C CCL4 NPAT
FGF21 G3BP2 IL9R FEZF2 PDE4A DBR1 SACK1A KIFC2 ORC1 CNTN3 TAS2R40 NEU3 LRRC19 POU5F2 TAS2R13 ZNF326 PCDHA12 SLC39A11 BMPER SCAI ADGRA1 CARF LMO4 IPMK TOP2B
IER5 NR2F1 PTPRN2 H2BC18 SIRPB1 STAC2 CENPF BTBD10 L3HYPDH DHH IGSF21 RARG TOX MIDN MOB1B ECHDC2 ACSM2A DBNDD2 MYH4 GATD1 GPRC6A SPINT1 SEC11A AFAP1 CTDSPL2
HIGD1C TSLIG3A C2CD4C SERPINI1 UBE2I DLG1 MAN2A1 PTK2 CYB561 FBLN2 AKAP3 CLSTN2 SULF2 ACTR1A EFR3A PGGHG STAT4 NDST3 MTCL3 NNMT PAPLN ETV2 MYL2 PPP1R18 SOAT2
COMMD7 RPRM ASXL1 SPTBN4 TMEM240 RNF24 ZNF496 CCDC27 PITX3 PCDHA11 IGSF9B BTG2 OXCT1 CATSPERB MPZL1 TMEM160 PTK7 GPR33 PABPC5 ARHGAP26 CHSY3 MELK BRD9 SIX5 CHST9
TST PCDHB12 GRP TMEM44 BARX1 GDF7 SWSAP1 PARVG ZBTB16 RNF43 IKZF5 ITGBL1 PDE7A ASB9 INPP5D SHB CD6 SLCO4C1 SFRP5 QTMAN IL18R1 TNMD SLC26A1 USP2 ENAM
TTC9B TPPP SYNJ1 LIPK NDST4 SLC1A2 TLE3 REG3A NCK1 DAPL1 RBM6 PCDHA9 POLR1H NAPB RAB5B PRKAG2 UBA1 EFCAB6 BTBD8 RDM1 HTR5A TMOD4 CEMIP SIX6 USP25
KRT80 ETV5 RPGRIP1 SCAMP5 SNX25 PCSK5 TCEAL9 MRPL1 TRIM9 LCT FAM162B GKN2 RNF141 BUB1B APBB1IP PEX10 PHF10 NOAZFP SNW1 EIF2B1 AKAP14 CCL20 XAF1 NEUROD6 AMHR2
CHL1 ABTB1 PTGES3L CCIN ASIC2 C1S NDRG3 PAFAH1B1 TESMIN KAT14 ARHGAP17 NR0B2 SSTR4 GMNC CD163 SDK2 MYO5A MLIP SLCO1A2 PSD3 KLC1 TRIB1 HP1BP3 GK5 AIPL1

Low expression (399):
BRICD5, USP18, MORC4, ANKRD2, POU2AF3, CD5L, AVPR2, MMP11, ASF1B, ZNF618, ZC2HC1C, SIGLEC9, TRMT1L, SEMA3D, CUL7, GKAP1, TBC1D10C, RAG2, SYNC, RPP21, CDC42EP5, KATNBL1, FMNL3, PLPP4, XPC,
RPP30, NEK5, GCFC2, SYCE3, NID2, LRCH1, C16orf54, TGFBR2, CCDC34, PDK4, SAXO4, CFAP54, HOXB6, KERA, TAS2R38, LAT2, BIRC5, DERL3, NUCB1, MCUR1, INSL5, CDKAL1, TAPBPL, CTSK, GRID2IP,
DCK, AMER1, MRGPRX3, ZMPSTE24, CARD9, ACACB, C2orf68, BBOX1, DDX60, LRRC27, TAFA5, RAB44, FFAR4, MICALL2, SPRYD4, ENO4, GARIN2, GJA8, EARS2, ERCC8, SLC35D2, DACH2, RIOK1, UBLCP1, UFSP1,
GSTM2, LSG1, AGPS, DCLRE1C, LMCD1, AURKB, GARIN5A, ESRP1, CD320, TAS2R60, FBLN7, EFHD1, KLHDC8B, AGRN, AKR1D1, ZBTB24, CABP2, ZNF521, ZFP69, NAA80, GRHL2, SFRP2, AWAT1, STEAP3, HEBP2,
TNN, UBE2T, ITGB1BP1, CRYZ, SDCBP2, LGR5, HCN3, PPFIA1, MICOS10, PHOX2A, SLC67A2, ALS2, NXNL2, GLI2, PNP, SMPD2, LRMDA, EXPH5, ZNF217, CAPN5, DDX3Y, LIN9, DNMT3B, MCM9, BFSP1,
PIGV, GNG7, TNK1, TMEM171, NUTF2, EIF2B3, SPAST, ADAMTS12, CLDN6, CD53, ANKUB1, ECI1, NKAIN2, CEP162, PDP2, VWA3A, HSPB2, C12orf71, RTN4IP1, MESD, CMC2, DNAJC1, AK4, ADAMTS19, DPM3,
RNASE6, PDZD7, TBXAS1, RSU1, MSLN, HLX, MIP, INTS2, SLC38A10, CBLN4, DNAJC19, DPH6, PUDP, CAPN9, ACRV1, ADGRF5, UTS2R, CDR2, ADAMTS17, TTC21A, EVX1, LRRC43, TSHZ1, MRPL19, SGCA,
CABCOCO1, HMGA1, C5orf46, PIGK, SLC25A25, MPZL3, MAP3K19, CPN1, NAT1, LIPH, RTL3, SCPEP1, PARP16, TMEM260, AKR1B10, NOC3L, PDE8A, LSM10, RASSF6, PTPN13, BLTP2, PEG10, ALPG, SLC4A1, KPNA7,
DRC11, STEAP1, ACTL6A, MED19, OR6K2, HAPSTR1, NSUN4, HPCAL1, LSM3, EMCN, KPRP, HAUS8, EMILIN3, DUSP28, HSD17B2, FAM20C, GPR156, HBP1, GORASP2, LRRC61, CCNDBP1, GIMAP4, PAPPA2, KCTD21, FAT1,
TLE2, DCT, CALR3, IQCJ, EIF3F, COL6A6, NDC80, ANKFN1, OLIG3, ALOX5, ANGPTL2, TPCN2, DPY19L4, HPN, CIB4, TMEM38B, FKBP11, BMX, F13B, NAT10, ISOC1, DDX11, SULT1C3, ITPKB, HTATIP2,
GULP1, MCM4, AKR1B1, COL2A1, GUCD1, P2RY13, TUBGCP4, IFNK, C5, TBX15, TMPRSS5, LIMD1, CPT1A, RHBDF2, TYW3, SLC1A6, DNAH7, KCNH2, KCP, ART4, POLDIP3, HLCS, XIRP2, TIGD3, TBCD,
MCM8, TNFRSF10A, GTF3C5, C8orf58, CNTLN, IPO4, WEE2, A2M, DUSP11, BDKRB2, OR1D2, POLK, MOGAT2, GPR153, SMARCA2, BCL2L12, KRTCAP2, IRF4, IFNGR2, NUP98, SPEF1, MFN2, FAM170B, POLR3E, ALKBH3,
AGFG2, KDM5D, RFXANK, PLA2R1, PAG1, NAF1, TBC1D31, PLK3, AAR2, ACTR5, DRAM1, DPYD, PAX2, DNAJB4, NCF4, TFPI, ZNF462, ANKRD6, CCDC182, CASP2, KBTBD3, PKD2L2, ZBTB49, GPX2, CAPN1,
FAAP20, ADPRH, USP8, EHHADH, GLMP, CRTAP, VPS35L, CIB3, CREB3L1, TBX20, CCT4, VAV1, KIF26B, NRIP2, SCARA5, PIK3C3, GPR143, SLC20A2, ZDHHC19, RASA4, TMCC2, INO80D, RPL17, CLCC1, CAND2,
CRP, OXLD1, WDR81, MMP27, ARHGAP10, TADA2B, DNAJC25, PLEKHF2, GPR180, SEC16B, DERA, MEGF11, MUSK, MROH6, SOS1, NUBP2, GSTO2, SUCNR1, KRT18, RANBP17, EPO, UPK1B, AHNAK2, RNF223, IRX4,
GGH, EPN3, SPEM2, SPAG7, GAS2L1, MRPS28, EXD1, WDR46, SERPINF2, TEX12, DRC10, PIGF, WDFY4, BSPRY, MYO3B, ELOF1, MTARC1, MMP15, TMED3, ITGA2B, DNM2, MREG, METTL15, PCDHB5

Gene set: layer 6a of PaS
